Gene list: mccc2
Species: Homo sapiens
Database: Harmonizome dataset GeneRIF Biological Term Annotations
Description: methylcrotonoyl-CoA carboxylase 2 (beta). This gene encodes the small subunit of 3-methylcrotonyl-CoA carboxylase. This enzyme functions as a heterodimer and catalyzes the carboxylation of 3-methylcrotonyl-CoA to form 3-methylglutaconyl-CoA. Mutations in this gene are associated with 3-Methylcrotonylglycinuria, an autosomal recessive disorder of leucine catabolism. [provided by RefSeq, Jul 2008] (NCBI Entrez Gene Database, 64087)
Set type: biological term
Association: gene-biological term associations from literature-supported statements describing functions of genes
Measurement: association by literature curation

Genes (2):
- MCCC1 (methylcrotonyl-CoA carboxylase subunit 1)
- MCCC2 (methylcrotonyl-CoA carboxylase subunit 2)
